# hormone receptor binding

Organism: Mus musculus
Source: Gene Ontology annotations
Aspect: molecular function
Evidence codes: IBA biological aspect of ancestor; IEA electronic annotation; IPI physical interaction; ISO sequence orthology

Binding to a receptor for a hormone.

Genes annotated directly (4):
- Fabp4 (fatty acid binding protein 4, adipocyte): enables, IPI with Pparg PMID:12077340
- Nppb (natriuretic peptide type B): enables, IBA; ISO
- Nppc (natriuretic peptide type C): enables, IBA; IEA; ISO
- Nppa (natriuretic peptide type A): enables, IBA; IEA; ISO

Further genes annotated to more specific terms (26):
Adcyap1 Cck Crh Fyn Gh Ghrh Gnao1 Gnas Gnrh1 Gpha2 Gphb5 Gria1 Jak1 Jak2 Jak3 Lep Psmc5 Pth Pthlh Ptpn11 Socs2 Tyk2 Ucn Ucn2 Ucn3
Vip

Identifier: GO:0051427
Parent terms: is a signaling receptor binding
Child terms with annotated genes: growth hormone receptor binding (6); peptide hormone receptor binding (21)
